Organism: Homo sapiens
Source: DisGeNET, curated associations
Class: Congenital Abnormality

Associated genes (16):
- TGIF1 (TGFB induced factor homeobox 1): score 0.60; CTD, ORPHANET; 1 papers
- GAS1 (growth arrest specific 1): score 0.50; CTD, ORPHANET; 1 papers
- GLI2 (GLI family zinc finger 2): score 0.50; CTD, ORPHANET; 1 papers
- NODAL (nodal growth differentiation factor): score 0.50; CTD, ORPHANET; 1 papers
- SHH (sonic hedgehog signaling molecule): score 0.50; CTD, ORPHANET; 4 papers
- SIX3 (SIX homeobox 3): score 0.50; CTD, ORPHANET; 1 papers
- CRIPTO (cripto, EGF-CFC family member): score 0.50; CTD, ORPHANET; 1 papers
- FGF8 (fibroblast growth factor 8): score 0.40; ORPHANET; 0 papers
- FGFR1 (fibroblast growth factor receptor 1): score 0.40; ORPHANET; 1 papers
- PTCH1 (patched 1): score 0.40; ORPHANET; 0 papers
- ZIC2 (Zic family zinc finger 2): score 0.40; ORPHANET; 0 papers
- FOXH1 (forkhead box H1): score 0.30; ORPHANET; 0 papers
- DLL1 (delta like canonical Notch ligand 1): score 0.30; ORPHANET; 0 papers
- CDON (cell adhesion associated, oncogene regulated): score 0.30; ORPHANET; 0 papers
- TWSG1 (twisted gastrulation BMP signaling modulator 1): score 0.30; CTD; 1 papers
- DISP1 (dispatched RND transporter family member 1): score 0.30; ORPHANET; 0 papers

Disease: Semilobar Holoprosencephaly
UMLS: C0751617
